GO term: regulation of superoxide anion generation
Species: Gallus gallus
Database: Gene Ontology annotations
Description: Any process that modulates the frequency, rate or extent of enzymatic generation of superoxide by a cell.
Identifier: GO:0032928
Synonyms: regulation of superoxide release
Parent terms: is a regulation of superoxide metabolic process
Regulates: regulates superoxide anion generation
Child terms with annotated genes: positive regulation of superoxide anion generation (1)
Aspect: biological process
Evidence codes: ISS sequence or structural similarity

Genes annotated directly (1):
- SYK (spleen associated tyrosine kinase): involved in, ISS

Further genes annotated to more specific terms (1):
ITGB2
